ZIM3 (zinc finger imprinted 3)
Homo sapiens, ChEA3 tissue library, hematopoietic

Content: genes co-expressed with the factor in samples of this tissue

Co-expressed genes (300):
PLPP2 SH2D3A CA5A CFAP74 MYH7B MOGAT3 IYD PDE4C DRAXIN SULT2A1 CHST6 DACT3 HAMP TCF23 FN3K TSLIG3C LRRC36 RP11-382D8.5 SSTR2 FER1L4 NPFFR1 SLC7A14 FUT2 GGT6 ZNF382
GTF2IP7 RIMS2 TSPAN10 SLC28A2 CTRC RGS9 MOBP HAP1 PRKN ZNF843 SLC29A4 AC073065.3 MAS1 ZNF483 SCN3B GLB1L3 RNF207 ADAM29 CPT1C FFAR4 PIGR VSTM4 EIF3EP2 ITIH5 TACC2
CFAP221 CYP3A43 PDLIM3 PCDHB1 PLA2G4C PLA2G2D MYO15A PTGR2 FBLIM1 C3orf70 SYNPO2L DENND2A ZNF716 RP1-34L19.1 FBXO48 ZFP14 NOS1 GTF2IRD1 PDP2 KCTD19 PCDHGA8 RERG RP11-229P13.2 CA14 PCDHA10
RFTN2 TNNT2 SPRED3 A1BG FBXO27 CCDC40 CNDP1 CNN1 PKD1L2 PRR27 TFAP4 KCNH6 ZNF713 LGI1 FITM2 AS3MT C2orf92 DISP2 CCR4 RP11-286N22.8 HES2 LASP1NB PRSS27 RBM22P2 SLC52A1
RP11-15G8.1 CTC-543D15.1 TLCD2 ATCAY MARVELD3 CA6 ANKRD30B ZNF383 ATP6V0D2 RPS3AP5 Z97634.3 DENND2C APBA3 SYP LRRC74B RBFOX3 RPS3AP26 KLHL26 RPL15P3 RPL7P9 KCNK3 RP11-16F15.2 ARPIN ZNF969P CCDC27
STRC SLC36A3 FGD5P1 ACBD7 RP1-296G17.3 FFAR2 ASB18 CACNG8 HCAR1 ZNF774 EEF1A1P13 KSR2 P2RX5-TAX1BP3 USHBP1 SLC51A DMBT1L1 GJC1 KIR3DX1 PDE7B ADAMTS4 GPR83 HSPA4L EEF1A1P11 SAMD5 BMPR1A
PPP1R13L STMND1 RPL21P119 DFFB RP1-278E11.3 CTD-2192J16.15 EEF1A1P19 NOTCH4 IQANK1 GTF2IRD2 WDR31 MGAT4C GREB1 PRELP SHH SIGLEC11 RP11-484L7.1 PKD2L2 CYP4F8 CCDC198 GHR DSG3 YWHAQP5 DNAL1 MTND4P30
KCNJ5 SCRG1 FAM153B PLEKHD1 TMEM130 RILPL1 EEF1A1P9 RP11-50D9.1 RP11-58E21.1 SLC1A6 LRTOMT LRRC74BNL HMGB1P39 MDS2 PRR19 CTD-2206N4.4 RPLP0P2 DOCK8-AS1 PNMA2 AC016712.1 RP11-613M5.2 ZBTB8B HSD11B1L EEF1A1P6 SLC47A1
SEC14L6 STAC2 MALL PGBD5 SLC24A2 RPL21P75 FAM227A CLCN2 ODAPH SCIN AC079250.1 CHST5 DAPK2 BNIP3P28 AKR1D1 TRIM73 BNIP3P37 CHRNB4 RP5-1193P9.2 IGHVII-62-1 AC005042.1 AC006499.9 AC007322.5 AC008622.1 AC008641.1
AC011380.1 AC012363.1 AC016734.1 AC018902.1 AC022210.1 AC026449.1 AC055866.1 AC069499.1 AC073130.2 AC091304.1 AC098784.1 AC104581.1 AC105009.1 AC126407.1 AL049872.1 AL138751.1 AL158839.1 AL356135.1 AP001888.1 CR759815.1 CR847794.1 CT476828.15 CT476828.7 CT476828.8 CTD-2031P19.4
GU182354.5 GU182358.3 HCG19P IGHD1-1 IGHD1-14 IGHD1-20 IGHD1-26 IGHD1-7 IGHD1OR15-1A IGHD1OR15-1B IGHD2-21 IGHD4-11 IGHD4-17 IGHD4-23 IGHD4-4 IGHD4OR15-4A IGHD4OR15-4B IGHD5-12 IGHD5-18 IGHD5-24 IGHD5-5 IGHD5OR15-5A IGHD5OR15-5B IGHD6-13 IGHD6-19
IGHD6-25 IGHD6-6 IGHD7-27 IGHV1OR16-2 IGHVIII-22-2 KRT18P53 NMTRS-TGA3-1 RP1-66C13.2 RP11-145M9.2 RP11-157B13.10 RP11-23E10.5 RP11-324E6.8 RP11-395E19.5 RP11-432M8.4 RP11-435I10.6 RP11-467N20.8 RP11-552E4.4 RP6-166C19.17 RP6-166C19.18 RP6-166C19.20 RP6-166C19.23 RPL41P5 TRBD1 TRDD1 TRDD2
